blood vessel lumenization (GO:0072554)
Mus musculus, miEAA, GO Annotations indirect mature

microRNAs (2):
mmu-miR-133a-5p, mmu-miR-15a-5p
